MIR143 (Homo sapiens): relations recorded in curated interaction databases

MIR143 interacts with ADARB1 (BioGRID) [PMID 28431233]; APOBEC3B (BioGRID) [PMID 28431233]; ATF1 (BioGRID) [PMID 28431233]; C1QBP (BioGRID) [PMID 28431233]; CDC5L (BioGRID) [PMID 28431233]; CELF1 (BioGRID) [PMID 28431233]; CPSF1 (BioGRID) [PMID 28431233]; DARS1 (BioGRID) [PMID 28431233]; DDX1 (BioGRID) [PMID 28431233]; DDX21 (BioGRID) [PMID 28431233]; DDX23 (BioGRID) [PMID 28431233]; DDX3X (BioGRID) [PMID 28431233]; DDX3Y (BioGRID) [PMID 28431233]; DHX36 (BioGRID) [PMID 28431233]; DHX37 (BioGRID) [PMID 28431233]; EIF2AK2 (BioGRID) [PMID 28431233]; EPRS1 (BioGRID) [PMID 28431233]; FAM98A (BioGRID) [PMID 28431233]; FUS (BioGRID) [PMID 28431233]; HNRNPA0 (BioGRID) [PMID 28431233]; HNRNPA1 (BioGRID) [PMID 28431233]; HNRNPA2B1 (BioGRID) [PMID 28431233]; HNRNPA3 (BioGRID) [PMID 28431233]; HNRNPF (BioGRID) [PMID 28431233]; HNRNPH1 (BioGRID) [PMID 28431233].
MIR143 interacts with HNRNPH2 (BioGRID) [PMID 28431233]; HNRNPH3 (BioGRID) [PMID 28431233]; HNRNPK (BioGRID) [PMID 28431233]; HNRNPL (BioGRID) [PMID 28431233]; HNRNPM (BioGRID) [PMID 28431233]; HNRNPR (BioGRID) [PMID 28431233]; IARS1 (BioGRID) [PMID 28431233]; IGF2BP1 (BioGRID) [PMID 28431233]; IGF2BP2 (BioGRID) [PMID 28431233]; IGF2BP3 (BioGRID) [PMID 28431233]; KARS1 (BioGRID) [PMID 28431233]; LARP7 (BioGRID) [PMID 28431233]; LIN28A (BioGRID) [PMID 28431233]; LIN28B (BioGRID) [PMID 28431233]; LRPPRC (BioGRID) [PMID 28431233]; MARS1 (BioGRID) [PMID 28431233]; MATR3 (BioGRID) [PMID 28431233]; MSI2 (BioGRID) [PMID 28431233]; NOL6 (BioGRID) [PMID 28431233]; NONO (BioGRID) [PMID 28431233]; NUDT21 (BioGRID) [PMID 28431233]; PDCD11 (BioGRID) [PMID 28431233]; PLOD1 (BioGRID) [PMID 28431233]; PRMT1 (BioGRID) [PMID 28431233]; PTBP1 (BioGRID) [PMID 28431233].
MIR143 interacts with PTBP3 (BioGRID) [PMID 28431233]; PUF60 (BioGRID) [PMID 28431233]; PUM1 (BioGRID) [PMID 28431233]; PURA (BioGRID) [PMID 28431233]; QARS1 (BioGRID) [PMID 28431233]; RARS1 (BioGRID) [PMID 28431233]; RBFOX2 (BioGRID) [PMID 28431233]; RBM14 (BioGRID) [PMID 28431233]; RBM14-RBM4 (BioGRID) [PMID 28431233]; RBM4 (BioGRID) [PMID 28431233]; RTCA (BioGRID) [PMID 28431233]; RTCB (BioGRID) [PMID 28431233]; SART3 (BioGRID) [PMID 28431233]; SF3B1 (BioGRID) [PMID 28431233]; SF3B2 (BioGRID) [PMID 28431233]; SF3B3 (BioGRID) [PMID 28431233]; SFPQ (BioGRID) [PMID 28431233]; SPOUT1 (BioGRID) [PMID 28431233]; STRBP (BioGRID) [PMID 28431233]; SUGP2 (BioGRID) [PMID 28431233]; SYNCRIP (BioGRID) [PMID 28431233]; TAF15 (BioGRID) [PMID 28431233]; TRA2A (BioGRID) [PMID 28431233]; TRA2B (BioGRID) [PMID 28431233]; TUT4 (BioGRID) [PMID 28431233].
MIR143 interacts with U2SURP (BioGRID) [PMID 28431233]; UPF1 (BioGRID) [PMID 28431233]; UTP20 (BioGRID) [PMID 28431233]; YBX1 (BioGRID) [PMID 28431233]; YBX3 (BioGRID) [PMID 28431233]; ZC3H10 (BioGRID) [PMID 28431233].